Disease: Niemann-Pick Diseases
Species: Homo sapiens
Database: DisGeNET, all sources
UMLS: C0028064
Class: Disease or Syndrome

Score 0.3 or more (1):
- SMPD1 (sphingomyelin phosphodiesterase 1)

Score 0.1 to 0.3 (3):
NPC1 NPC2 H19

Score below 0.1, mostly text-mined (21):
CHIT1, CTSB, GBA1, ABCA1, APOE, GALC, GLA, GM2AP1, HSPA4, IDUA, RPS27, SI, SMPD2, SREBF2, TLR4, TTK, MGAM, OGA, SMPDL3A, MPEG1, NPB
